Gene list: PMC10187169__F2
Species: Homo sapiens
Database: Harmonizome dataset PFOCR Pathway Figure Associations 2024
Description: Pathways included in the model (Pathway Figure Optical Character Recognition, )
Study: PMC10187169
Link: https://pfocr.wikipathways.org/figures/PMC10187169__F2.html
Set type: pathway
Association: protein-pathway associations extracted from figures in published literature
Measurement: association by literature curation

Genes (8):
HES1, NRP1, PDK1, PTEN, RHEB, SRC, TSC2, VHL
